Organism: Drosophila melanogaster
Source: Alliance of Genome Resources disease annotations
Evidence codes: IEA electronic annotation

Associated genes (3):
- ND-B14.5B (NADH dehydrogenase (ubiquinone) B14.5 B subunit): implicated via orthology, IEA based on NDUFC2 (Hsa)
- ND-19 (NADH dehydrogenase (ubiquinone) 19 kDa subunit): implicated via orthology, IEA based on NDUFA8 (Hsa)
- ND-B18 (NADH dehydrogenase (ubiquinone) B18 subunit): implicated via orthology, IEA based on NDUFB7 (Hsa)

Further genes annotated to more specific terms (39):
ND-18, ND-ASHI, ND-MWFE, ND-49L, ND-B14.7, ND-49, 140up, ND-20L, ND-B22, ND-B12, CG3270, CG5569, ND-PDSW, ND-51L1, Egm, l(2)37Bb, ND-B17.2, ND-B14, ND-B8, CG1750, ND-30, ND-20, CG11722, Nubpl, ND-51,
ND-24, NP15.6, ND-13A, CG43346, ND-23, ND-42, sicily, ND-24L, CG8067, ND-39, CIA30, ND-B16.6, ND-75, CG13392

Disease: nuclear type mitochondrial complex I deficiency
A mitochondrial complex I deficiency that has material basis in mutation in a gene in the nuclear genome.
Identifier: DOID:0112065
Synonyms: MC1DN
Parent terms: is a mitochondrial complex I deficiency
Child terms with annotated genes: nuclear type mitochondrial complex I deficiency 6 (2); nuclear type mitochondrial complex I deficiency 25 (1); nuclear type mitochondrial complex I deficiency 5 (1); nuclear type mitochondrial complex I deficiency 22 (1); nuclear type mitochondrial complex I deficiency 18 (1); nuclear type mitochondrial complex I deficiency 31 (1); nuclear type mitochondrial complex I deficiency 20 (1); nuclear type mitochondrial complex I deficiency 9 (1); nuclear type mitochondrial complex I deficiency 1 (1); nuclear type mitochondrial complex I deficiency 10 (1); nuclear type mitochondrial complex I deficiency 13 (1); nuclear type mitochondrial complex I deficiency 15 (1); nuclear type mitochondrial complex I deficiency 17 (1); nuclear type mitochondrial complex I deficiency 24 (1); nuclear type mitochondrial complex I deficiency 32 (1); nuclear type mitochondrial complex I deficiency 8 (1); nuclear type mitochondrial complex I deficiency 4 (2); nuclear type mitochondrial complex I deficiency 2 (1); nuclear type mitochondrial complex I deficiency 29 (1); nuclear type mitochondrial complex I deficiency 19 (2); nuclear type mitochondrial complex I deficiency 26 (1); nuclear type mitochondrial complex I deficiency 23 (1); nuclear type mitochondrial complex I deficiency 21 (1); nuclear type mitochondrial complex I deficiency 11 (1); nuclear type mitochondrial complex I deficiency 27 (1); nuclear type mitochondrial complex I deficiency 7 (2); nuclear type mitochondrial complex I deficiency 3 (2); nuclear type mitochondrial complex I deficiency 14 (1); nuclear type mitochondrial complex I deficiency 28 (1); nuclear type mitochondrial complex I deficiency 16 (1); nuclear type mitochondrial complex I deficiency 33 (1); nuclear type mitochondrial complex I deficiency 30 (1); nuclear type mitochondrial complex I deficiency 12 (1); nuclear type mitochondrial complex I deficiency 35 (1)
